Organism: Drosophila melanogaster
Source: Gene Ontology annotations
Aspect: molecular function
Evidence codes: IDA direct assay; IEA electronic annotation; ISS sequence or structural similarity

Genes annotated directly (2):
- CG31139 (uncharacterized protein): enables, ISS
- rumi (rumi): enables, IDA PMID:21949356; IEA

GO term: EGF-domain serine xylosyltransferase activity
Catalyses the reaction: UDP-alpha-D-xylose + [protein with EGF-like domain]-L-serine = UDP + [protein with EGF-like domain]-3-O-(beta-D-xylosyl)-L-serine.
Identifier: GO:0140562
Parent terms: is a UDP-xylosyltransferase activity
